ATF3 (activating transcription factor 3)
Homo sapiens, ChEA3 tissue library, endocrine glands

Content: genes co-expressed with the factor in samples of this tissue

Co-expressed genes (300):
KLF6, EGR3, GBP1, SRF, NR4A1, FOSB, CCN2, JUND, CSRNP1, EMP1, CIMAP1C, EGR2, ZFP36, ERRFI1, BMP2, AGR3, SOCS3, KLF5, FOS, GPRC5A, EGR1, SLC25A25, TRIB1, CCN1, FOXA2,
ARC, RRAD, JUNB, BTG2, ARL14, FOXJ1, LMNA, UBC, WEE1, TP53BP2, MCL1, ZBED2, TPPP, GRAMD2B, KDM6B, TEKT1, SELE, ITPKC, DUSP14, MIDN, HSPA1A, CLDN4, IER2, JUN, SAT1,
NR4A2, TRAF4, SEMA4A, CFAP126, SGMS2, PLAAT2, IL33R, CCL8, AC234582.1, ST6GALNAC2, CLIC5, MYADM, KCNA1, IL36R, ZSCAN18, BCAM, C6orf118, AGER, LBH, MNMIP1, DUSP1, CD81, TES, PLEKHO2, GPR183,
ANXA1, PPP1R14C, FHIP1B, MEF2D, SMAD7, SERTAD1, IRF6, OLFML2A, AIF1L, LTBP4, C1orf116, RP11-486B10.4, KLF2, LIMK2, CNNM4, TRIP6, OSM, DGKD, IGHV1-68, ARID5A, MAPK15, GLCCI1, IGHV3OR16-12, BHLHE40, PXDC1,
RP11-693N9.2, FOLR1, TDRP, PLXNB1, NFATC1, CDR2, MLLT1, BMP7, TOB2, RING1, VANGL2, PHF8, SF1, DUSP6, ACVR1, METRNL, DUSP2, ENTREP1, FUS, TSPAN1, CEACAM6, PTPN21, ARHGEF17, SRSF5, RORC,
TMPRSS13, NFKBIZ, CPQ, RAB11FIP1, EPS8L1, HBEGF, RBPMS, TNS4, TENT5B, MBD6, TPPP3, VSIG2, CNKSR1, RECQL5, ESRP2, CPSF7, ZMIZ2, CLDN3, CPAMD8, PPP1R12C, SLC6A12, EPCAM, HSPA1B, DUSP8, DDX5,
TDRD10, KLF10, PABPC1L, CYTH1, SDC2, PRDM2, GGT7, ZNF316, CMAHP, ALS2CL, SUN1, ZFP36L2, LRCH4, TRIM26, SPTBN5, PROM1, SOX9, SMR3A, JUP, IVNS1ABP, TAPBPL, LY75, MBIP, DOCK6, CCL2,
VMP1, F11R, SFPQ, CIMAP1B, EVPL, PRAG1, TMEM171, PHF1, LAMA1, FOXQ1, KIAA1217, CRYAB, CNTROB, MYLIP, VPS37B, SKI, CYTH2, TG, SLC6A13, CAPSL, MUC20P1, GALNT18, PPL, GRID1, SIK3,
TPD52, AMOTL2, CALCOCO1, ARHGEF16, KDM2A, RHPN1, KIF12, CRY2, TUFT1, BRD2, KCTD10, HNRNPH1, POGZ, CRIP2, PER1, ASAH1, ANXA9, NUAK2, DTX3, MARK2, MYO15B, KRT18, PRKCZ, RGL3, GRB7,
HNRNPLL, RXRB, IQCN, CSRP1, RBBP6, KMT5A, LUC7L2, CFAP43, ERF, LENG8, GSE1, MOB3C, TCIM, NFYA, RP11-96J19.1, RPL39P40, CPE, RP13-766D20.1, SPOCK2, KLF4, CPZ, MPZL3, COL23A1, PBX2, RAPGEFL1,
FBRS, UBALD1, TAMALIN, MYH14, ARVCF, CRABP1, LONRF3, KRT8, ECRG4, SAFB2, MAP7D1, AKAP17A, DAPK2, CLDN7, RP11-478C6.6, PELI1, LGR6, FNBP1, CPXM1, RIBC1, MPZL2, CTNND1, LTBP3, CDC50B, PTPRF,
HGSNAT, DRC1, IFT140, DLL1, TRAK1, BCL2L11, BCL9, RCBTB2, HTRA3, AC255361.1, BICDL2, TMEM43, RP11-193I22.2, NCOA7, USP54, SH3RF1, ZDHHC1, DEFB124, RPL7L1P2, WFDC2, CAV1, ENDOU, C11orf52, CMTR1, RIPK4
